GO term: positive regulation of high-density lipoprotein particle clearance
Species: Mus musculus
Database: Gene Ontology annotations
Description: Any process that increases the rate, frequency or extent of high-density lipoprotein particle clearance. High-density lipoprotein particle clearance is the process in which a high-density lipoprotein particle is removed from the blood via receptor-mediated endocytosis and its constituent parts degraded.
Identifier: GO:0010983
Parent terms: is a regulation of high-density lipoprotein particle clearance; is a positive regulation of lipoprotein particle clearance
Regulates: positively regulates high-density lipoprotein particle clearance
Aspect: biological process
Evidence codes: IEA electronic annotation; IMP mutant phenotype; ISO sequence orthology

Genes annotated directly (3):
- Lipg (lipase G, endothelial type): involved in, IEA; ISO
- Trem2 (triggering receptor expressed on myeloid cells 2): involved in, IMP PMID:31257031
- Gpld1 (glycosylphosphatidylinositol specific phospholipase D1): involved in, IMP PMID:16219662
